Gene list: Hepaticobiliary System Development (GO:0061008)
Species: Homo sapiens
Database: Enrichr library GO Biological Process 2026
Set type: genes annotated to a Gene Ontology biological process
Resource: http://www.geneontology.org/

Genes (29):
ARID5B, CDK5RAP3, CEBPA, CEBPG, CITED2, COBL, GFER, LSR, MET, NF1, NIPBL, NKX2-8, PCSK9, PHF2, PKD2, PRKCSH, PROX1, TGFBR3, UGT1A1, UGT1A10, UGT1A3, UGT1A4, UGT1A5, UGT1A6, UGT1A7,
UGT1A8, UGT1A9, WNT4, XBP1
